positive regulation of bone mineralization
Macaca mulatta, Gene Ontology annotations

Any process that activates or increases the frequency, rate or extent of bone mineralization.

Identifier: GO:0030501
Synonyms: up regulation of bone mineralization; up-regulation of bone mineralization; upregulation of bone mineralization
Parent terms: is a regulation of bone mineralization; is a positive regulation of ossification; is a positive regulation of biomineral tissue development
Regulates: positively regulates bone mineralization
Child terms with annotated genes: positive regulation of bone mineralization involved in bone maturation (2)
Aspect: biological process
Evidence codes: IBA biological aspect of ancestor; IEA electronic annotation

Genes annotated directly (2):
- PTH (parathyroid hormone): involved in, IBA; IEA
- TMEM119 (transmembrane protein 119): involved in, IBA; IEA

Genes annotated directly: involved in, IEA (27):
ACVR1, ACVR2A, ACVR2B, ALOX5, ANO6, ATP2B1, ATRAID, BMP2, BMP4, BMP6, BMP7, BMPR1A, BMPR1B, BMPR2, CCN1, FBN2, FZD9, GPM6B, ISG15, KL, NELL1, OSR1, PKDCC, PTN, SLC20A2,
SLC8A1, WNT4

Further genes annotated to more specific terms (1):
ACTN3
